Organism: Homo sapiens
Source: Enrichr library COVID-19 Related Gene Sets 2021
Set type: gene sets from coronavirus studies: infection signatures, host interactors and screen hits
Resource: https://maayanlab.cloud/covid19/

Genes (404):
ABCA1, ABCC1, ABHD15, ABHD2, ACAP2, ACAP3, ACER3, ACP2, ADAMTSL4, ADNP2, AFF1, AHCTF1, AKNA, ALPK1, ALS2, AMMECR1L, ANKRD17, ANKS1A, ANPEP, AP1G1, AP2B1, AP3D1, APBB1IP, ARAP3, ARHGAP31,
ARHGAP33, ARHGEF10L, ARID1B, ARID2, ARID3A, ARID5B, ARRDC3, ASAP1, ASB7, ASCC3, ASPG, ATF7IP, ATP10D, ATP11A, ATP6V0A1, ATRN, BACH1, BAHD1, BAZ2A, BBX, BCL6, BICRA, BICRAL, BIRC6, BMP2K,
BMPR2, BTBD7, CACFD1, CBFA2T3, CCDC170, CD101, CD46, CD93, CDA, CDK12, CDK14, CEACAM18, CELF1, CEP85L, CHAC1, CHL1, CHST15, CIC, CIT, CLASP2, CLIP1, CLTC, COL27A1, CORO2A, CPD,
CPEB2, CPEB4, CPT1A, CREB5, CREBBP, CSF3R, CSNK1E, CSNK1G1, CSPP1, CTNND1, CYFIP1, DAAM1, DAGLA, DAPK1, DCAF5, DENND4A, DENND4B, DENND5A, DGKH, DHRS9, DIP2B, DNAJC13, DOCK4, DOCK5, DSTYK,
DUSP6, EEA1, EP300, EPG5, ERC1, ETS2, EXOC6B, F2R, F2RL2, FBRS, FBXL20, FCHO2, FMN1, FNDC3B, FNIP1, FOS, FOXJ2, FOXK1, FURIN, FYCO1, GAA, GAB2, GALC, GATAD2B, GGA1,
GGT5, GK, GLCE, GMIP, GNAQ, GP5, GPATCH8, GPR142, GRAMD1B, GSE1, GYS1, HCFC1, HEATR5A, HELZ, HERC1, HIP1, HIPK1, HIPK3, HIVEP1, HIVEP3, HNF4A, HPS3, HSPA13, IGF2R, IKZF3,
INPP4A, INPP5D, INTS3, IQGAP1, IQSEC1, IRS2, ITCH, ITGA5, ITPRIPL2, JMY, KCNJ2, KDM3B, KDM6B, KDM7A, KIF13B, KIF1B, KIF23, KLF12, KLF7, KLHL18, KLHL24, KMT2E, KMT5B, KNTC1, LARP4B,
LMBRD2, LMTK2, LNPEP, LNX2, LONRF1, LRRC25, LRRC63, LRRK2, LTBR, LYST, MAN2B2, MAP1A, MAP3K2, MAP9, MAPK7, MATCAP1, MBD6, MCAM, MED13, MED13L, MED14, MED25, MFAP3, MGA, MGAM,
MIB1, MIDN, MLXIP, MMP25, MNT, MORN3, MTR, MYADM, MYH9, MYO5A, MYOF, N4BP1, NAV1, NAV2, NBEAL2, NCOA1, NCOA3, NCOR1, NCSTN, NEB, NFATC1, NFKBIZ, NHSL2, NISCH, NLGN3,
NLRC4, NNAT, NOD2, NOL4L, NOTCH1, NOTCH2, NR1H3, NRROS, NUFIP2, NUMB, NUP214, OSBPL11, PADI1, PAG1, PAN3, PDCD6IP, PDE10A, PDPK1, PGLYRP3, PIAS1, PIK3C2A, PIK3R5, PIP5K1C, PLAGL2, PLCB2,
PLEC, PLEKHM1, PLEKHM3, PLXNC1, PLXND1, PMAIP1, PMM1, PPP1R15B, PPP1R3D, PPP6R3, PRDM2, PRIMPOL, PRKD3, PSME4, PTBP3, PTGS2, PTPRJ, PXN, RAB14, RALGAPB, RAPGEF2, RARA, RASA2, RBMS1, RC3H1,
RC3H2, REEP3, RET, RETSAT, RFX2, RHBDF2, RIN2, RNF111, RNF216, RNF38, RNF44, RPRD2, RPS6KA3, RUBCN, RUNX2, SEC14L1, SEC16A, SEC24B, SECISBP2L, SEL1L, SERINC5, SERPINE2, SESTD1, SETD7, SGK1,
SH2B3, SIDT2, SIK2, SIK3, SIPA1L2, SLC26A6, SLC28A3, SLC2A6, SLC36A4, SLC45A4, SLC49A4, SMCR8, SNX13, SNX27, SOAT1, SORL1, SOS2, SP1, SPEN, SPG11, SPRED3, SPTAN1, SPTBN1, SRRM2, SSH2,
ST8SIA4, STAM2, STARD8, STAT3, STEAP4, SUCO, SVIL, SYNGAP1, SYNJ1, SYNRG, TBC1D14, TBL1X, TET2, TET3, TIAM1, TLN1, TLR6, TLR9, TMED8, TMEM131L, TMEM170B, TMEM63B, TNF, TNKS, TNPO1,
TNRC18, TP53INP1, TP53INP2, TPCN2, TRAK1, TRIM56, TRRAP, TTBK2, TTC39B, TTLL4, UBE4B, UGCG, UGGT1, UHMK1, ULK1, USP19, USP32, USP45, USP6NL, USP9X, VAMP1, VCL, VPS13C, WASF2, WASHC4,
WDFY3, WDFY4, WRN, WSB1, XIAP, XPO6, XYLT1, YTHDC2, ZAN, ZBTB39, ZC3H12C, ZC3H3, ZDHHC5, ZEB2, ZFHX3, ZFP36, ZFP36L1, ZFX, ZFYVE16, ZMYND8, ZNF281, ZNF319, ZNF407, ZNF516, ZNF609,
ZNFX1, ZSWIM4, ZSWIM6, ZSWIM8

Gene set: Top 500 down genes for SARS-CoV-2 infection in Mesocricetus auratus hamster blood Day 14 from GSE162208
Study: GSE162208
